Relations of Homo sapiens PDLIM1 in MSigDB transcription factor motif sets, through Pathway Commons

PDLIM1 has its expression controlled by ELK1; GFI1; HNF1A; HOXA9; LEF1; MEF2A; MEIS1; STAT5A; STAT5B; VSX1.